Organism: Mus musculus
Source: Enrichr library Allen Brain Atlas
Set type: genes expressed above or below the brain average in a brain structure
Resource: http://www.brain-map.org/

Up-regulated or higher (301):
A2ml1, Abcd2, Abl1, Adam33, Adamts9, ADSS, Afap1l1, Agmat, Akap7, Akirin1, Alg6, Alkbh8, Ambra1, Ammecr1l, Anxa11, Arfgap3, Arhgap25, Arhgef25, Arnt, Atf7, Atoh8, Banf1, Bmal2, Bmp1, Brd7,
Brsk1, C17ORF49, C17ORF59, C21ORF59, C3ORF14, C7ORF25, Cables1, Cacnb4, Casp7, Cav2, Ccdc22, Ccdc86, Cchcr1, CCL21, Ccng1, Ccnt1, Cdc14b, Cdc26, Cdh12, Cdk15, Cenph, Cep55, Chrnd, Cldn17, Clspn,
Cnpy4, Commd4, Cpa5, Creb3l4, Crnkl1, Cry2, Cux2, Cuzd1, CXORF56, Cyrib, Dab2ip, Dcbld2, Ddx19a, Dennd5b, Dhrs9, Hrh2, Disc1, Dlgap3, Dmc1, Dnajc21, Dnase2b, Dpep3, Dpp8, Dtwd1, Dusp9,
Dut, Eed, Efhd2, Efna1, Efna5, Ell2, Entpd5, Esrp1, Exoc8, Extl1, Extl3, Eya4, F2rl1, Fam3c, Fam8a1, Fancg, Fbxo46, Ferry3, Fgd2, Fgr, Flt3l, Foxn4, Foxo3, Gal3st1, Gas2l3,
Gca, Gcc1, Gimap8, Gipc1, Gmeb1, Gmpr2, Gpa33, Gpcpd1, Gpr160, Gpr20, Gpr21, Gpr35, Grpr, Gsc2, Gtsf1, Hddc3, Hecw2, Hesx1, Hoxb3, Hpgds, Hs6st3, Hsd11b1, Hspb7, Ier5, Igsf5,
Il17ra, Immp2l, Insig2, Irx6, Itgav, Jagn1, Jdp2, Kat14, Katnal1, Kcnh5, Elk3, Kcnk2, Kcnt2, KIAA0101, KIAA1715, Klf5, Klhl20, L3mbtl3, Lamb3, Larp1, Lasp1, Leng9, Llgl2, Lnx1, LOC100129361,
Lpcat3, Lrp1, Lrrc57, Ly6e, Lysmd4, Macrod2, Mapk9, Mdp1, Meaf6, Med10, Mef2b, Mical1, Mical3, Mindy1, Mindy4, Mmadhc, MORC2, Mrm3, Mms19, Mtpn, Myadml2, Myh13, Myl4, Myo9b, Myof,
Nanos2, Ndfip2, Nectin3, Neto2, Niban1, Arc, Nudcd3, Nudt14, Nyx, Ocrl, Opn1sw, OR1I1, Or2b11, Or52h1, Otud7b, Paics, Pak5, Pamr1, Pcdh7, Pdgfa, Per1, Pik3r5, Pip5k1c, Pir, Pkdrej,
Plaur, Polr1h, Polr3c, Polr3h, Ppid, Ppm1l, Ppp1r9b, Ppt1, Ppwd1, Prkag1, Prpf39, Prr3, Ptn, Ptpn11, Qtman, Rad18, Rars2, Rhbdf1, Rhbdl2, Rhobtb2, Rnf146, Rom1, Rorb, Ros1, Samd4b,
Samd7, Sars2, Satb1, Satb2, Serpini2, Sfmbt1, Slamf6, Slc10a2, Slc10a7, Slc30a4, Slc30a7, Slc37a1, Slc5a1, Slc9a4, Slitrk5, Smtnl1, Snrnp27, Soat2, Sorcs1, Spag5, Spire1, Ssr4, Stard8, Stub1, Susd3,
Synpo2l, Syt12, Sytl2, Taf11, Tbc1d7, Tbcd, Tbck, Tbrg1, Tent2, Thbs4, Timm8b, Tmbim4, Tmem132d, Tmem138, Tmem215, Tmem86a, Tmpo, Tnnt3, Trpc4ap, Trpt1, Tslp, Tspan11, Ttc7, Txndc15, Ucp1,
Unc13a, Usp10, Usp44, Uts2r, Vasn, Vps72, Vps8, Wdr33, Wdr5, Wnt10a, Yju2, Ypel3, Yy1, Zbed3, Zc3h14, Zfp281, Zfp697, Zfp830, Zic4, Zmat5, ZNF280B, ZNF790, ZNF91, Znhit2, Zp1,
Zw10

Down-regulated or lower (300):
Aarsd1, Actr5, Adamts2, Adcy7, Adgre5, Adh7, Adora3, Ahcyl2, Akna, Amigo2, Hap1, Aqp4, Arhgap36, Arl6, Arrdc1, Aspn, Atf3, Atoh1, Atp5pf, Axin1, Axl, Baiap3, Bambi, Bbs5, Bcs1l,
Bet1, Btc, Btd, C11ORF94, C15ORF26, C16ORF52, C1ql2, C20ORF141, C2ORF70, C2ORF82, Cacna1c, Calb2, Capn9, Cbln3, Cbx5, Ccdc106, Ccl24, Cd247, Cd320, Cd8b1, Cdc42bpg, Cdkal1, Cdkn2c, Chaf1a, Chd7,
Chpt1, Chrm5, Cldn12, Clic6, Clrn3, Cmklr2, Cmtm8, Csnk1g2, Ctnnal1, Ctss, Dcaf10, Dcn, Decr1, Dlk1, Dok7, Dph2, Dppa4, Dpysl3, Dpysl5, Efemp2, Eif4a3, Elmo3, Elof1, Elovl3, Eml6,
Entpd2, Exosc3, Ezr, Fabp12, FAM127A, Fam89b, Fastkd3, Fbxw10, Fcgr2b, Fcgrt, Fchsd2, Fgfr1, Fhl1, Fibp, Fign, Fpgs, Frrs1, Fzd8, Gabrg1, Gabrp, Gch1, Get1, Gfra1, Gk2, Glb1l3,
Glra2, Gmps, Gnai3, Gngt1, Golgb1, Gp1ba, Gpn3, Gpr139, Gpr171, Gpx2, Grb10, Grk2, Guca1a, H3c8, Hcrtr1, Higd1a, Hopx, Hoxb13, Hs6st2, Htr2c, Igfbp3, Il17rb, Il17rc, Impg2, Ints4,
Isoc1, Itih3, Jarid2, Junb, Jund, Kcnd3, Kcne3, Kcne4, Kcnh8, Kcnj16, Kcnq1, Kctd19, Klhl34, Krcc1, Krt14, Ldlr, Letmd1, Lhfpl3, Lhx5, Lingo4, Lrig1, Lrp2bp, Lvrn, Macrod1, Mageb1,
Mapk3, Masp2, Med8, Mep1b, Mettl21a, Mgp, Mia2, Micall2, Mlc1, Mmp3, Mob3b, Mogat2, Mrpl32, Ms4a3, Mtss1, Mycbpap, Mylk, N4bp2, NAT6, Ncam1, Ncapg2, Neurl3, Nkiras2, Noxo1, Nrg4,
Nrp2, Nt5c3, Nts, Odad4, Ostc, P2ry10, Padi2, Palb2, Pappa, Pcbd1, Pcbp3, Pcsk6, Pdgfrl, Pglyrp1, Pgm1, Phospho2, Pigt, Pkia, Pknox1, Pofut2, Pou4f1, Ppih, Ppp2r2b, Ppp4c, Ppy,
Prdm14, Prdm9, Prkn, Prmt2, Prpsap2, Prrx2, Pttg1ip, Pwwp3a, Rab39a, Rarres2, Rasip1, Rassf1, Rbm27, Rcbtb2, Rec8, Relb, Reps1, Rftn1, Rhebl1, RNASET2, Rps17, S100a16, S1pr2, Samhd1, Scand1,
Sdc4, Sebox, Sell, Serpinf1, Serpinh1, Wbp4, Sfr1, Slamf7, Slc12a3, Slc22a12, Slc26a5, Slc34a1, Slc4a9, Slc5a3, Slc9a8, Smpd2, Sntb1, Snx20, Snx22, Sox11, Sox13, Sox15, Spag1, Sparc, Spesp1,
Spint2, Srpra, Stat3, Steap3, Stx16, Styxl1, Surf4, Suv39h2, Syap1, Me1, Tcf7l1, Tcl1, Timp1, Tjp3, Tle2, Tmem106c, Tmem184b, Tmem80, Tmprss11a, Tmprss6, Tmtc4, Tmub1, Tnip3, Tpo, Trim56,
Trip4, Tsr2, Ttk, Txnip, Tyr, Ube3a, Uck1, Ufc1, Ung, Vangl2, Vash2, Vat1l, Vav1, Vil1, Vsx2, Vwce, Wdr31, Wnt2b, Zbtb49, Zbtb5, Zcchc12, Zdhhc22, Zfp263, Zfp618, Zng1

Set: Primary somatosensory area, barrel field
